Term: inclusion body myopathy with Paget disease of bone and frontotemporal dementia
Species: Homo sapiens
Database: DISEASES (Jensen lab), knowledge channel; confidence from 1 to 5
Description: A syndrome that is characterized by progressive proximal muscle weakness, steolytic bone lesions consistent with Paget disease, and frontotemporal dementia and has material basis in mutation in the valosin containing protein.
Identifier: DOID:0050881
Synonyms: IBMPFD; INCLUSION BODY MYOPATHY WITH EARLY-ONSET PAGET DISEASE AND FRONTOTEMPORAL DEMENTIA; inclusion body myopathy with early-onset Paget disease of bone and-or frontotemporal dementia; inclusion body myopathy with Paget's disease of bone and frontotemporal dementia; Inclusion Body Myopathy with Paget Disease of Bone and-or Frontotemporal Dementia; Lower Motor Neuron Degeneration With Paget-Like Bone Disease
Parent terms: is a limb-girdle muscular dystrophy; is a syndrome; is a inclusion body myositis; is a Paget disease of bone; is a frontotemporal dementia

Genes annotated directly (3):
- VCP (valosin containing protein): confidence 5, MedlinePlus
- HNRNPA2B1 (heterogeneous nuclear ribonucleoprotein A2/B1): confidence 5, MedlinePlus
- HNRNPA1 (heterogeneous nuclear ribonucleoprotein A1): confidence 5, MedlinePlus
